Gene list: omeprazole CTD 00006436
Species: Homo sapiens
Database: Enrichr library DSigDB
Set type: genes related to a drug: targets, kinase assay hits, perturbation signatures and literature links
Resource: http://tanlab.ucdenver.edu/DSigDB/DSigDBv1.0/

Genes (65):
- ABCA1 (ATP binding cassette subfamily A member 1)
- ABCB1 (ATP binding cassette subfamily B member 1)
- ABCB11 (ATP binding cassette subfamily B member 11)
- ABCB4 (ATP binding cassette subfamily B member 4)
- ABCG2 (ATP binding cassette subfamily G member 2 (JR blood group))
- ADH1C (alcohol dehydrogenase 1C (class I), gamma polypeptide)
- AHR (aryl hydrocarbon receptor)
- ALDH1A3 (aldehyde dehydrogenase 1 family member A3)
- ALDH3A1 (aldehyde dehydrogenase 3 family member A1)
- AR (androgen receptor)
- ARNT (aryl hydrocarbon receptor nuclear translocator)
- BAZ2B (bromodomain adjacent to zinc finger domain 2B)
- BMX (BMX non-receptor tyrosine kinase)
- CASP3 (caspase 3)
- CASP8 (caspase 8)
- CBX1 (chromobox 1)
- CCKBR (cholecystokinin B receptor)
- CHRM4 (cholinergic receptor muscarinic 4)
- CYP1A1 (cytochrome P450 family 1 subfamily A member 1)
- CYP1A2 (cytochrome P450 family 1 subfamily A member 2)
- CYP1B1 (cytochrome P450 family 1 subfamily B member 1)
- CYP2B6 (cytochrome P450 family 2 subfamily B member 6)
- CYP2C19 (cytochrome P450 family 2 subfamily C member 19)
- CYP2C9 (cytochrome P450 family 2 subfamily C member 9)
- CYP2D6 (cytochrome P450 family 2 subfamily D member 6 (gene/pseudogene))
- CYP2E1 (cytochrome P450 family 2 subfamily E member 1)
- CYP3A4 (cytochrome P450 family 3 subfamily A member 4)
- CYP3A5 (cytochrome P450 family 3 subfamily A member 5)
- CYP3A7 (cytochrome P450 family 3 subfamily A member 7)
- EHMT2 (euchromatic histone lysine methyltransferase 2)
- EP300 (EP300 lysine acetyltransferase)
- GFER (growth factor, augmenter of liver regeneration)
- HMOX1 (heme oxygenase 1)
- HPGD (15-hydroxyprostaglandin dehydrogenase)
- HSPB1 (heat shock protein family B (small) member 1)
- IER3 (immediate early response 3)
- IFNG (interferon gamma)
- KDM4A (lysine demethylase 4A)
- KDM4E (lysine demethylase 4E)
- MAPK14 (mitogen-activated protein kinase 14)
- MAPT (microtubule associated protein tau)
- MCL1 (MCL1 apoptosis regulator, BCL2 family member)
- MPI (mannose phosphate isomerase)
- NCOA1 (nuclear receptor coactivator 1)
- NFE2L2 (NFE2 like bZIP transcription factor 2)
- NR1I2 (nuclear receptor subfamily 1 group I member 2)
- NR3C1 (nuclear receptor subfamily 3 group C member 1)
- PARP1 (poly(ADP-ribose) polymerase 1)
- PLK1 (polo like kinase 1)
- PPARG (peroxisome proliferator activated receptor gamma)
- PRL (prolactin)
- SLC22A2 (solute carrier family 22 member 2)
- SLCO1A2 (solute carrier organic anion transporter family member 1A2)
- TNF (tumor necrosis factor)
- TRHR (thyrotropin releasing hormone receptor)
- UGT1A1 (UDP glucuronosyltransferase family 1 member A1)
- UGT1A10 (UDP glucuronosyltransferase family 1 member A10)
- UGT1A3 (UDP glucuronosyltransferase family 1 member A3)
- UGT1A4 (UDP glucuronosyltransferase family 1 member A4)
- UGT1A5 (UDP glucuronosyltransferase family 1 member A5)
- UGT1A6 (UDP glucuronosyltransferase family 1 member A6)
- UGT1A7 (UDP glucuronosyltransferase family 1 member A7)
- UGT1A8 (UDP glucuronosyltransferase family 1 member A8)
- UGT1A9 (UDP glucuronosyltransferase family 1 member A9)
- VDR (vitamin D receptor)
